MSL3
Homo sapiens, miEAA, NPInter mature

microRNAs (16):
- hsa-miR-10b-3p
- hsa-miR-143-3p
- hsa-miR-16-1-3p
- hsa-miR-185-3p
- hsa-miR-186-3p
- hsa-miR-200b-5p
- hsa-miR-200c-3p
- hsa-miR-219a-5p
- hsa-miR-223-3p
- hsa-miR-25-3p
- hsa-miR-363-5p
- hsa-miR-367-3p
- hsa-miR-429
- hsa-miR-4782-5p
- hsa-miR-92a-1-5p
- hsa-miR-92b-3p
